# Cataract

Organism: Homo sapiens
Source: Enrichr library DisGeNET
Set type: genes associated with a disease
Resource: https://www.disgenet.org

Genes (518):
AAA1, AAAS, ABCA4, ABCB1, ABHD12, ACE, ACTB, ADAM9, ADAMTS10, ADAMTSL4, ADGRV1, AGA, AGBL5, AGK, AGPS, AHI1, AIPL1, AIRE, AKR1B1, AKR1E2, AKT1, ALDH18A1, ALDH3A1, ALDH6A1, ALG2,
ALG8, ALMS1, ALX3, APEH, APEX1, APOE, APP, ARHGAP31, ARHGEF18, ARL2BP, ARL6, ARSL, ATM, ATP2B1, ATR, B3GALNT2, B3GLCT, B4GAT1, B9D1, B9D2, BBIP1, BBS2, BCL2, BCOR, BCS1L,
BDNF, BEST1, BFSP1, BFSP2, BLM, BMP4, BUB1, BUB1B, BUB3, CA4, CALM1, CALM2, CALM3, CALR3, CAPN15, CAPN2, CASK, CASP3, CASR, CBS, CC2D2A, CCN2, CD14, CD19, CDH23,
CDHR1, CDKN2A, CEP290, CEP57, CEP78, CERKL, CFAP418, CFAP97, CHMP4B, CHST1, CIB2, CLPB, CLRN1, CNBP, CNGA1, CNGB1, CNGB3, COL11A1, COL18A1, COL2A1, COL4A1, COL4A3, COL4A4, COL4A5, COL4A6,
COL7A1, COL9A1, COL9A2, COL9A3, CPAMD8, CPE, CPT2, CRB1, CREBBP, CRPPA, CRX, CRYAA, CRYAB, CRYBA1, CRYBA4, CRYBB1, CRYBB2, CRYBB2P1, CRYBB3, CRYGA, CRYGB, CRYGC, CRYGD, CRYGFP, CRYGS,
CRYM, CRYZ, CSPP1, CTDP1, CTRCT37, CYP27A1, CYP51A1, DAG1, DDB2, DHCR7, DHDDS, DKC1, DKK3, DLL4, DMBX1, DMPK, DNASE2B, DNM2, DOCK6, DPAGT1, EBP, EED, EGF, EGFR, ELANE,
ELP4, EOGT, EP300, EPG5, EPHA2, ERCC1, ERCC2, ERCC3, ERCC4, ERCC5, ERCC6, ERCC8, ESCO2, ESR1, EYA1, EYS, FAM161A, FAR1, FAS, FBN1, FDFT1, FGF5, FIG4, FKRP, FKTN,
FLNB, FN1, FOXC1, FOXC2, FOXE3, FSCN2, FTL, FTO, FYCO1, FZD4, G6PD, GABPA, GALK1, GALT, GBA2, GCM2, GCNT2, GDF6, GFER, GIT2, GJA1, GJA3, GJA8, GJB3, GJB4,
GJB6, GJC3, GJE1, GLA, GMPPB, GNAS, GNPAT, GSPT1, GSTK1, GSTM1, GSTM3, GSTO1, GSTO2, GSTP1, GSTT1, GTF2H5, GUCA1B, GUCY2D, HARS1, HCCS, HGD, HGSNAT, HLA-A, HLA-B, HMX1,
HNRNPDL, HP, HPGDS, HSF4, HSP90B2P, HSPA1B, HSPA1L, HSPA4, HSPB1, HSPB2, HSPB3, HSPG2, HTRA2, HYCC1, IARS2, IDH3B, IFNG, IFNGR1, IFT140, IFT172, IKBKG, IL2, IL2RG, IL6, ILK,
IMPDH1, IMPG2, INPP5E, INPP5K, IQCB1, JAG1, JAM3, KCNH1, KCNJ13, KCTD1, KDSR, KEAP1, KIZ, KLC1, KLHL7, KRT1, LAMA3, LARGE1, LCA5, LCAT, LCT, LIM2, LMX1B, LONP1, LOXL1,
LRAT, LRP5, LSS, LTBP2, LTBP3, MAB21L2, MAF, MAFIP, MAK, MAN2A1, MAN2B1, MBNL1, MCOPCT1, MED25, MERTK, MFSD6L, MGST1, MIP, MIPEP, MIR181A2, MIR184, MKS1, MMP9, MRPL13, MSMO1,
MSRB1, MT-TS2, MTHFR, MVK, MYH9, MYO7A, NACC1, NAGA, NANOGP8, NCOA6, NDP, NDRG2, NECTIN3, NEK2, NEU1, NF2, NFE2L2, NHS, NMNAT1, NOD2, NOTCH1, NR2E3, NRL, OCRL, OFD1,
OGG1, OPA1, OPA3, OTX2, P3H2, PAH, PAX6, PCARE, PCBD1, PCDH15, PCOS1, PCYT1A, PDE6A, PDE6B, PDE6G, PDZD7, PEX1, PEX10, PEX11B, PEX12, PEX13, PEX14, PEX16, PEX19, PEX2,
PEX26, PEX3, PEX5, PEX5L, PEX6, PEX7, PHGDH, PHYH, PIK3CA, PIK3R1, PITX2, PITX3, PLA2G4A, PLB1, PLK4, PLOD3, PMPCA, PMVK, POLG, POLR3B, POMGNT1, POMGNT2, POMK, POMT1, POMT2,
PON1, POTEF, PQBP1, PRCD, PRDX6, PROM1, PRPF3, PRPF31, PRPF4, PRPF6, PRPF8, PRPH2, PRX, PTCH1, PTCH2, PTEN, PTGS2, PTH, PTH1R, PTPN22, PXDN, PYDC1, RAB18, RAB3GAP1, RAB3GAP2,
RB1, RBP3, RBPJ, RD3, RDH12, RECQL4, REEP6, RGN, RGR, RHO, RHOJ, RLBP1, RNLS, ROM1, RP1, RP2, RP9, RPE65, RPGR, RPGRIP1, RPGRIP1L, RPL13A, RPL21, RS1, SAG,
SALL4, SC5D, SCAPER, SEC23A, SELENOF, SEMA4A, SERPINE1, SIL1, SIPA1L3, SIRT1, SIX3, SIX5, SIX6, SLC16A12, SLC25A4, SLC2A1, SLC33A1, SLC40A1, SLC4A4, SLC6A8, SLC7A14, SLC7A2, SLCO6A1, SMCHD1, SMN1,
SMN2, SNRNP200, SOD2, SORD, SOX2, SOX8, SPATA7, SPP1, SRD5A3, SREBF2, STOM, STX16, SUFU, SUMF1, TBC1D20, TBR1, TCTN2, TDRD7, TFAP2A, TGFB1, TGFB2, TGFBI, TGM2, TMEM107, TMEM114,
TMEM216, TMEM231, TMEM67, TMEM70, TOPORS, TRAPPC11, TRIM44, TRIP13, TRPV5, TTC8, TUB, TUBGCP6, TULP1, UBA5, UCHL1, UNC45B, USH1C, USH1G, USH2A, USP9X, VAC14, VCAN, VIM, VLDLR, VSX2,
WDPCP, WDR19, WDR73, WHRN, WNT2, WNT3, WRN, WT1, XPA, XPC, XRCC1, XRCC5, XYLT2, ZBTB20, ZNF335, ZNF408, ZNF513, ZNF592
